WikiPathways Pathways 2024
Organism: Homo sapiens
Source: Harmonizome
Sets of proteins participating in pathways from WikiPathways updated for 2024

## Artemisinin inhibition of uveal melanoma
Genes: AKT1, AKT2, AKT3, MTOR

## let 7 inhibition of ES cell reprogramming
Genes: EGR1, KLF4, MYC, POU5F1, SOX2, TRIM71

## Colchicine metabolic pathway
Genes: CYP3A4

## Nephrotoxcicity adverse outcome pathway
Genes: SLC22A2, SLC31A1

## Copper metabolism
Genes: ATP7A, ATP7B, SLC11A2, SLC31A1

## Sebaleic acid formation and metabolism
Genes: ACSL1, ALOX5, CYP4F3, FADS1, FADS2

## Isoglobo series sphingolipids
Genes: B3GALT5

## SARS CoV 2 altering angiogenesis via NRP1
Genes: ACE2, FURIN, KDR, NRP1, VEGFA

## Opioid receptor pathways
Genes: PIK3CG

## FGFR4 p G388R signaling
Genes: FGFR4, IL10, STAT3

## Glucose homeostasis
Any process involved in the maintenance of an internal steady state of glucose within an organism or cell. (Gene Ontology, GO_0042593)
Genes: INS

## Fluoroacetic acid toxicity
Genes: ACO2, ACSS2, ALDH2, ALDH3A2, ALDH9A1, CS

## Metastatic brain tumor
Genes: CDC42, CDK6, E2F3, MYC, PIK3R1, TP53

## Ethylmalonic encephalopathy
Genes: ETHE1, SUOX, TST

## exRNA mechanism of action and biogenesis
Genes: AGO2, DGCR8, DICER1, DROSHA, ERI1, XPO5

## GDNF signaling
Genes: FMOD

## Peroxisomal beta oxidation of tetracosanoyl CoA
Genes: ACAA1, ACOX1, HSD17B4, SCP2

## PCSK9 mediated LDL receptor degradation
Genes: LDLR, PCSK9

## MicroRNA network associated with chronic lymphocytic leukemia
Genes: BCL2, MCL1, TP53, ZAP70

## Lacto series sphingolipid metabolism
Genes: B3GALT1, B3GALT2, B3GNT5, FUT1, FUT2, FUT3

## lncRNA mediated mechanisms of therapeutic resistance
Genes: ABCB1, BCL2L1, CDKN1A, HIF1A, TP53, WNT6

## ROBO4 and VEGF signaling crosstalk
Genes: KDR, RAC1, ROBO4, SLIT2, SRC, VEGFA

